Organism: Rattus norvegicus
Source: miEAA, miRBase Family precursor

microRNAs (1):
- rno-mir-421

microRNA set: mir-95
